Organism: Drosophila melanogaster
Source: FlyEnrichr library GO Biological Process 2018
Set type: genes annotated to a Gene Ontology biological process

Genes (13):
capt gek chic ALiX CG11436 Mical Gel SelR Cdc42 psidin twf flr tsr

Set: actin polymerization or depolymerization (GO:0008154)
